Organism: Homo sapiens
Source: Harmonizome dataset GO Biological Process Annotations
Set type: biological process
Association: gene-biological process associations from curated gene annotations
Measurement: association by literature curation

Genes (10):
FZD5, MALT1, MAP3K7, PRKCZ, RSAD2, SASH3, TNFSF4, TRAF2, TRAF6, XCL1

Gene set: positive regulation of t cell cytokine production
Any process that activates or increases the frequency, rate, or extent of T cell cytokine production. (Gene Ontology, GO_0002726)
Link: http://amigo.geneontology.org/amigo/term/GO:0002726
